Phenotype: High palate (part 1 of 3)
Species: Homo sapiens
Database: Human Phenotype Ontology gene annotations
Description: Height of the palate more than 2 SD above the mean (objective) or palatal height at the level of the first permanent molar more than twice the height of the teeth (subjective).
Identifier: HP:0000218
Synonyms: Elevated palate; High arched palate; High, arched palate; High-arched palate; Increased palatal height; Palate high-arched
Parent terms: is a Abnormal palate morphology
Child terms with annotated genes: High, narrow palate (171)

Genes with this phenotype in their diseases (778):
- SMARCB1: intellectual disability, autosomal dominant 15 (OMIM:614608, 4/4)
- LZTR1: Noonan syndrome 10 (OMIM:616564, 3/6); Noonan syndrome 2 (OMIM:605275, 5/26); Noonan syndrome (ORPHA:648, very frequent)
- SEMA5A (semaphorin 5A): Monosomy 5p syndrome (ORPHA:281, frequent)
- KCNK9 (potassium two pore domain channel subfamily K member 9): Birk-Barel syndrome (OMIM:612292, 8/19)
- CDK19: developmental and epileptic encephalopathy, 87 (OMIM:618916, 1/3)
- ADAMTS15: arthrogryposis, distal, type 12 (OMIM:620545, 1/2)
- MAP1B: periventricular nodular heterotopia 9 (OMIM:618918, 1/1)
- PIGB: developmental and epileptic encephalopathy, 80 (OMIM:618580, 2/9)
- BBS1: Bardet-Biedl syndrome 1 (OMIM:209900, 1/1); Bardet-Biedl syndrome (ORPHA:110, frequent)
- SPTBN1: developmental delay, impaired speech, and behavioral abnormalities (OMIM:619475, 1/29)
- TGDS: Catel-Manzke syndrome (OMIM:616145, 1/7)
- ZMPSTE24: Hutchinson-Gilford progeria syndrome (ORPHA:740, frequent); mandibuloacral dysplasia with type B lipodystrophy (OMIM:608612)
- BBS4: Bardet-Biedl syndrome (ORPHA:110, frequent)
- MAP3K7: frontometaphyseal dysplasia 2 (OMIM:617137, occasional)
- PDHX: pyruvate dehydrogenase E3-binding protein deficiency (OMIM:245349)
- IFT172: Bardet-Biedl syndrome (ORPHA:110, frequent)
- IRX5: craniofacial dysplasia - osteopenia syndrome (OMIM:611174, 5/5)
- PEX12: Zellweger syndrome (ORPHA:912, frequent)
- ATP6V0A2: wrinkly skin syndrome (OMIM:278250); autosomal recessive cutis laxa type 2A (OMIM:219200); Wrinkly skin syndrome (ORPHA:2834, very frequent); 1 more
- ZBTB20 (zinc finger and BTB domain containing 20): Primrose syndrome (OMIM:259050, 1/6)
- SELENON: Classic multiminicore myopathy (ORPHA:324604, frequent); rigid spine muscular dystrophy 1 (OMIM:602771); Congenital fiber-type disproportion myopathy (ORPHA:2020, frequent)
- PCLO: pontocerebellar hypoplasia type 3 (OMIM:608027)
- RPL17: Diamond-Blackfan anemia 22 (OMIM:621262, 1/1)
- CRIPTO: Midline interhemispheric variant of holoprosencephaly (ORPHA:93926, frequent); Lobar holoprosencephaly (ORPHA:93924, frequent); Alobar holoprosencephaly (ORPHA:93925, frequent); 1 more
- PAX7: myopathy, congenital, progressive, with scoliosis (OMIM:618578, 2/5)
- SMOC1: microphthalmia with limb anomalies (OMIM:206920, 1/4); Microphthalmia with limb anomalies (ORPHA:1106, occasional)
- CHRNA1 (cholinergic receptor nicotinic alpha 1 subunit): myasthenic syndrome, congenital, 1B, fast-channel (OMIM:608930); myasthenic syndrome, congenital, 1A, slow-channel (OMIM:601462, occasional)
- CEP19: Bardet-Biedl syndrome (ORPHA:110, frequent)
- CTNND2: Monosomy 5p syndrome (ORPHA:281, frequent)
- DLK1: Temple syndrome due to maternal uniparental disomy of chromosome 14 (ORPHA:96184, occasional); Temple syndrome due to paternal 14q32.2 hypomethylation (ORPHA:254531, occasional)
- RPS26: Diamond-Blackfan anemia (ORPHA:124, occasional)
- RASA2: Noonan syndrome (ORPHA:648, very frequent)
- MAD2L2: Fanconi anemia (ORPHA:84, occasional)
- SLC35A2: SLC35A2-congenital disorder of glycosylation (OMIM:300896, 1/3)
- QRICH1: Ververi-Brady syndrome 1 (OMIM:617982, 1/2)
- EBF3: Distal deletion 10q syndrome (ORPHA:96148, occasional)
- KDM5C: KDM5C-related syndromic X-linked intellectual disability (ORPHA:85279, occasional); intellectual developmental disorder, X-linked, syndromic, Claes-Jensen type (OMIM:300534, 6/12)
- DDR2: spondyloepimetaphyseal dysplasia-short limb-abnormal calcification syndrome (OMIM:271665); warburg-cinotti syndrome (OMIM:618175, 2/6)
- CDON: Midline interhemispheric variant of holoprosencephaly (ORPHA:93926, frequent); Lobar holoprosencephaly (ORPHA:93924, frequent); Alobar holoprosencephaly (ORPHA:93925, frequent); 1 more
- FBN2: Congenital contractural arachnodactyly (ORPHA:115, very frequent); congenital contractural arachnodactyly (OMIM:121050, 30/102)
- ATAD1: hyperekplexia 4 (OMIM:618011)
- NEK1: Orofaciodigital syndrome type 2 (ORPHA:2751, frequent); orofaciodigital syndrome II (OMIM:252100, occasional)
- ABL1: congenital heart defects and skeletal malformations syndrome (OMIM:617602, 3/6)
- PUM1: neurodevelopmental disorder with motor abnormalities, seizures, and facial dysmorphism (OMIM:620719, 4/5)
- TBX1: DiGeorge syndrome (OMIM:188400)
- FGD1 (FYVE, RhoGEF and PH domain containing 1): Aarskog-Scott syndrome, X-linked (OMIM:305400, 2/2)
- PDE6D (phosphodiesterase 6D): Orofaciodigital syndrome type 6 (ORPHA:2754, frequent)
- BLTP1: Alkuraya-Kucinskas syndrome (OMIM:617822)
- RPL35A (ribosomal protein L35a): Diamond-Blackfan anemia (ORPHA:124, occasional)
- SNIP1: psychomotor retardation, epilepsy, and craniofacial dysmorphism (OMIM:614501, 35/35)
- SPTAN1: neuronopathy, distal hereditary motor, autosomal dominant 11 (OMIM:620528, 1/1)
- RAB3GAP1: Micro syndrome (ORPHA:2510, very frequent); Cataract-intellectual disability-hypogonadism syndrome (ORPHA:1387, frequent)
- ZFX: intellectual developmental disorder, X-linked, syndromic 37 (OMIM:301118, 3/18)
- FREM2: Fraser syndrome (ORPHA:2052, occasional)
- CBS: Homocystinuria due to cystathionine beta-synthase deficiency (ORPHA:394, occasional); classic homocystinuria (OMIM:236200)
- EBP: MEND syndrome (OMIM:300960, 1/1); MEND syndrome (ORPHA:401973, frequent); X-linked dominant chondrodysplasia punctata (ORPHA:35173, occasional)
- BRPF1: Distal deletion 3p syndrome (ORPHA:1620, frequent)
- PAH: Maternal phenylketonuria syndrome (ORPHA:2209, occasional)
- IGLL1 (immunoglobulin lambda like polypeptide 1): Autosomal non-syndromic agammaglobulinemia (ORPHA:33110, occasional)
- RPS10: Diamond-Blackfan anemia (ORPHA:124, occasional)
- COL12A1: Ullrich congenital muscular dystrophy 2 (OMIM:616470, 2/3)
- GIPC1: Oculopharyngodistal myopathy (ORPHA:98897, frequent)
- PDZD8: intellectual developmental disorder with autism and dysmorphic facies (OMIM:620021, 3/4)
- GJA5 (gap junction protein alpha 5): chromosome 1q21.1 deletion syndrome (OMIM:612474, 3/21)
- GSC (goosecoid homeobox): short stature-auditory canal atresia-mandibular hypoplasia-skeletal anomalies syndrome (OMIM:602471, 2/3)
- RPL5: Diamond-Blackfan anemia (ORPHA:124, occasional)
- UBE3B: oculocerebrofacial syndrome, Kaufman type (OMIM:244450, 1/4)
- CACHD1: Davis-Wells syndrome (OMIM:621566, 1/6)
- BBS5: Bardet-Biedl syndrome (ORPHA:110, frequent)
- ITGA7: Congenital fiber-type disproportion myopathy (ORPHA:2020, frequent)
- YARS1: neurologic, endocrine, and pancreatic disease, multisystem, infantile-onset 2 (OMIM:619418, 1/2)
- SETBP1: Schinzel-Giedion syndrome (ORPHA:798, occasional); intellectual developmental disorder, autosomal dominant 29 (OMIM:616078, 3/6)
- POGZ: intellectual disability-microcephaly-strabismus-behavioral abnormalities syndrome (OMIM:616364, 9/18); White-Sutton syndrome (ORPHA:468678, very rare)
- AEBP1: Classical-like Ehlers-Danlos syndrome type 2 (ORPHA:536532, occasional); Ehlers-Danlos syndrome, classic-like, 2 (OMIM:618000, 2/4)
- SLC12A6: agenesis of the corpus callosum with peripheral neuropathy (OMIM:218000, 1/3)
- FLNB (filamin B): Atelosteogenesis type III (ORPHA:56305, occasional)
- CHAMP1: neurodevelopmental disorder with hypotonia, impaired language, and dysmorphic features (OMIM:616579, 4/4)
- PIEZO2: Gordon syndrome (ORPHA:376, frequent); arthrogryposis- oculomotor limitation-electroretinal anomalies syndrome (OMIM:108145, 3/3); Gordon syndrome (OMIM:114300); 2 more
- SC5D: Lathosterolosis (ORPHA:46059, frequent)
- PAN2: developmental delay with variable cardiac and renal congenital anomalies and dysmorphic facies (OMIM:621384, 2/6)
- MYMK: Carey-Fineman-Ziter syndrome 1 (OMIM:254940, 7/9); Carey-Fineman-Ziter syndrome (ORPHA:1358, frequent)
- PTEN: macrocephaly-autism syndrome (OMIM:605309, 1/3); Cowden syndrome (ORPHA:201, occasional); Cowden syndrome 1 (OMIM:158350)
- STAG2: Alobar holoprosencephaly (ORPHA:93925, frequent); Semilobar holoprosencephaly (ORPHA:220386, frequent)
- PRMT7: short stature-brachydactyly-obesity-global developmental delay syndrome (OMIM:617157)
- MYBPC1: myopathy, congenital, with tremor (OMIM:618524, 3/7)
- CCDC28B: Bardet-Biedl syndrome 1 (OMIM:209900, 1/1)
- FANCA: Fanconi anemia (ORPHA:84, occasional)
- FDXR: multiple mitochondrial dysfunctions syndrome 9B (OMIM:620887, 1/1)
- ZRSR2: orofaciodigital syndrome 21 (OMIM:301132, 4/8)
- BMP2: short stature, facial dysmorphism, and skeletal anomalies with or without cardiac anomalies 1 (OMIM:617877)
- ZBTB24: immunodeficiency-centromeric instability-facial anomalies syndrome 2 (OMIM:614069)
- PMM2: PMM2-CDG (ORPHA:79318, very frequent)
- NUP188: sandestig-stefanova syndrome (OMIM:618804, 1/2)
- MUSK: congenital myasthenic syndrome 4C (OMIM:608931); fetal akinesia deformation sequence 1 (OMIM:208150)
- IGBP1 (immunoglobulin binding protein 1): Corpus callosum agenesis-intellectual disability-coloboma-micrognathia syndrome (ORPHA:52055, frequent); corpus callosum, agenesis of, with impaired intellectual development, ocular coloboma, and micrognathia (OMIM:300472, 2/2)
- SHOC2: Noonan syndrome-like disorder with loose anagen hair 1 (OMIM:607721, 6/8)
- BLNK: Autosomal non-syndromic agammaglobulinemia (ORPHA:33110, occasional)
- COX15: mitochondrial complex IV deficiency, nuclear type 1 (OMIM:220110)
- PIGY: Hyperphosphatasia-intellectual disability syndrome (ORPHA:247262, occasional); hyperphosphatasia with impaired intellectual development syndrome 6 (OMIM:616809, 2/2)
- AHDC1: AHDC1-related intellectual disability - obstructive sleep apnea - mild dysmorphism syndrome (OMIM:615829, 6/14)
- FANCM: Fanconi anemia (ORPHA:84, occasional)
- ATR: Seckel syndrome 1 (OMIM:210600)
- POLR1D (RNA polymerase I and III subunit D): Treacher-Collins syndrome (ORPHA:861, occasional)
- MOGS: MOGS-CDG (ORPHA:79330, occasional); MOGS-congenital disorder of glycosylation (OMIM:606056, 1/1)
- PEX16: Zellweger syndrome (ORPHA:912, frequent)
- ESAM: neurodevelopmental disorder with intracranial hemorrhage, seizures, and spasticity (OMIM:620371, 3/3)
- MYMX: Carey-Fineman-Ziter syndrome (ORPHA:1358, frequent)
- SOX6: Tolchin-Le Caignec syndrome (OMIM:618971, 2/19)
- NDUFA8: mitochondrial complex I deficiency, nuclear type 37 (OMIM:619272, 1/1)
- TAF4: intellectual developmental disorder, autosomal dominant 73 (OMIM:620450, 1/1)
- KCNN3: Zimmermann-Laband syndrome (ORPHA:3473, occasional); Zimmermann-Laband syndrome 3 (OMIM:618658, 1/3)
- TCTN3: orofaciodigital syndrome IV (OMIM:258860); Orofaciodigital syndrome type 6 (ORPHA:2754, frequent)
- TOE1: Pontocerebellar hypoplasia type 7 (ORPHA:284339, frequent); pontocerebellar hypoplasia type 7 (OMIM:614969, 3/12)
- AFF4: Cognitive impairment-coarse facies-heart defects-obesity-pulmonary involvement-short stature-skeletal dysplasia syndrome (ORPHA:444077, occasional)
- DBH: orthostatic hypotension 1 (OMIM:223360, 3/6)
- SMC3: Cornelia de Lange syndrome (ORPHA:199, very frequent); Cornelia de Lange syndrome 3 (OMIM:610759, 7/14)
- MYL11: arthrogryposis, distal, type 1C (OMIM:619110, 2/15)
- ACTA1: congenital myopathy 2a, typical, autosomal dominant (OMIM:161800); Typical nemaline myopathy (ORPHA:171436, frequent); congenital myopathy 2c, severe infantile, autosomal dominant (OMIM:620278, 2/3); 2 more
- TTC5: neurodevelopmental disorder with cerebral atrophy and variable facial dysmorphism (OMIM:619244, 2/8)
- ITPR1: spinocerebellar ataxia type 29 (OMIM:117360, 2/2)
- PGAP2: Hyperphosphatasia-intellectual disability syndrome (ORPHA:247262, occasional)
- REL: 2p15p16.1 microdeletion syndrome (ORPHA:261349, very frequent)
- PLCH1: Alobar holoprosencephaly (ORPHA:93925, frequent)
- EEFSEC: neurodevelopmental disorder with progressive spasticity and brain abnormalities (OMIM:621102, 1/9)
- ABCD3: Oculopharyngodistal myopathy (ORPHA:98897, frequent)
- FILIP1 (filamin A interacting protein 1): neuromuscular disorder, congenital, with dysmorphic facies (OMIM:620775, 4/7)
- BRCA1: Fanconi anemia (ORPHA:84, occasional)
- ALDH6A1: methylmalonate semialdehyde dehydrogenase deficiency (OMIM:614105, 1/1)
- GNE: sialuria (OMIM:269921)
- CACNA1S: congenital myopathy 18 (OMIM:620246, 11/11)
- GBA1: Fetal Gaucher disease (ORPHA:85212, frequent)
- PRDM5: Brittle cornea syndrome (ORPHA:90354, occasional)
- PUS1: Mitochondrial myopathy and sideroblastic anemia (ORPHA:2598, very frequent); myopathy, lactic acidosis, and sideroblastic anemia 1 (OMIM:600462)
- GABRA3 (gamma-aminobutyric acid type A receptor subunit alpha3): epilepsy, X-linked 2, with or without impaired intellectual development and dysmorphic features (OMIM:301091, 3/15)
- MSTO1: mitochondrial myopathy-cerebellar ataxia-pigmentary retinopathy syndrome (OMIM:617675); Mitochondrial myopathy-cerebellar ataxia-pigmentary retinopathy syndrome (ORPHA:502423, frequent)
- PEPD: prolidase deficiency (OMIM:170100)
- DPM2: congenital muscular dystrophy with intellectual disability and severe epilepsy (OMIM:615042); Congenital muscular dystrophy with intellectual disability and severe epilepsy (ORPHA:329178, occasional)
- NIPBL: Cornelia de Lange syndrome 1 (OMIM:122470, 12/47); Cornelia de Lange syndrome (ORPHA:199, very frequent)
- CLCN3 (Cl-/H+ antiporter 3): neurodevelopmental disorder with hypotonia and brain abnormalities (OMIM:619512, 2/9)
- HIVEP2: intellectual developmental disorder, autosomal dominant 43 (OMIM:616977, 1/3)
- PEX14: Zellweger syndrome (ORPHA:912, frequent)
- TPM3: congenital myopathy 4A, autosomal dominant (OMIM:255310); congenital myopathy 4B, autosomal recessive (OMIM:609284); Cap myopathy (ORPHA:171881, frequent); 2 more
- DDX6: intellectual developmental disorder with impaired language and dysmorphic facies (OMIM:618653, 1/4)
- CHRND (cholinergic receptor nicotinic delta subunit): congenital myasthenic syndrome 3B (OMIM:616322); congenital myasthenic syndrome 3C (OMIM:616323, 1/1)
- SEC24D: Cole-Carpenter syndrome 2 (OMIM:616294)
- ARID1B: 6q25.2q25.3 microdeletion syndrome (ORPHA:251056, frequent); Coffin-Siris syndrome 1 (OMIM:135900, 2/9)
- FANCC: Fanconi anemia (ORPHA:84, occasional)
- SRY (sex determining region Y): 45,X/46,XY mixed gonadal dysgenesis (ORPHA:1772, occasional)
- MT-TN: mitochondrial complex IV deficiency, nuclear type 1 (OMIM:220110)
- TBC1D20: Micro syndrome (ORPHA:2510, very frequent)
- MED25: congenital cataract-microcephaly-nevus flammeus simplex-severe intellectual disability syndrome (OMIM:616449, 1/5)
- ARID1A: intellectual disability, autosomal dominant 14 (OMIM:614607, 2/3)
- RPL15: Diamond-Blackfan anemia (ORPHA:124, occasional)
- PAK3 (p21 (RAC1) activated kinase 3): intellectual developmental disorder, X-linked 30 (OMIM:300558, 5/5)
- STAC3: Bailey-Bloch congenital myopathy (OMIM:255995, 2/2); Native American myopathy (ORPHA:168572, occasional)
- TNNI2: distal arthrogryposis type 2B1 (OMIM:601680); Sheldon-Hall syndrome (ORPHA:1147, frequent)
- KCNJ2: Andersen-Tawil syndrome (OMIM:170390); Andersen-Tawil syndrome (ORPHA:37553, occasional)
- HPDL: neurodevelopmental disorder with progressive spasticity and brain white matter abnormalities (OMIM:619026, 2/12)
- VPS51: pontocerebellar hypoplasia, type 13 (OMIM:618606, 11/11)
- DISP1 (dispatched RND transporter family member 1): Midline interhemispheric variant of holoprosencephaly (ORPHA:93926, frequent); Lobar holoprosencephaly (ORPHA:93924, frequent); Alobar holoprosencephaly (ORPHA:93925, frequent); 1 more
- FANCG: Fanconi anemia (ORPHA:84, occasional)
- LMBRD1: methylmalonic aciduria and homocystinuria type cblF (OMIM:277380)
- ADARB1: neurodevelopmental disorder with hypotonia, microcephaly, and seizures (OMIM:618862, 1/4)
- REV3L: Moebius syndrome (ORPHA:570, occasional)
- EEF1A2: autosomal dominant intellectual developmental disorder 38 (OMIM:616393, 1/2)
- LOXL3: Autosomal recessive Stickler syndrome (ORPHA:250984, occasional)
- COL5A1: Multifocal Fibromuscular Dysplasia (OMIM:619329, 1/6)
- POLR1A: acrofacial dysostosis Cincinnati type (OMIM:616462, 1/1)
- HBA1: Alpha-thalassemia-intellectual disability syndrome linked to chromosome 16 (ORPHA:98791, frequent)
- RPL27: Diamond-Blackfan anemia (ORPHA:124, occasional)
- LOX: aortic aneurysm, familial thoracic 10 (OMIM:617168, 1/10)
- DEAF1: intellectual disability, autosomal dominant 24 (OMIM:615828, 1/4)
- UBAP2L: neurodevelopmental disorder with impaired language, behavioral abnormalities, and dysmorphic facies (OMIM:620494, 2/2)
- BBIP1: Bardet-Biedl syndrome (ORPHA:110, frequent)
- KDM6A: Kabuki syndrome 1 (OMIM:147920, 6/7); Kabuki syndrome (ORPHA:2322, frequent); Kabuki syndrome 2 (OMIM:300867, 3/4)
- DPH5: neurodevelopmental disorder with short stature, prominent forehead, and feeding difficulties (OMIM:620070, 1/5)
- RAB18: Micro syndrome (ORPHA:2510, very frequent)
- DLG3: intellectual developmental disorder, X-linked 90 (OMIM:300850, 3/8)
- NEK9: NEK9-related lethal skeletal dysplasia (OMIM:617022, 1/4)
- TRMU: Mitochondrial myopathy with reversible cytochrome C oxidase deficiency (ORPHA:254864, occasional)
- FRAS1: Fraser syndrome (ORPHA:2052, occasional)
- SNRPN: Prader-Willi syndrome due to translocation (ORPHA:177907, occasional)
- MKS1: Bardet-Biedl syndrome (ORPHA:110, frequent)
- PTCH1: Midline interhemispheric variant of holoprosencephaly (ORPHA:93926, frequent); Lobar holoprosencephaly (ORPHA:93924, frequent); Alobar holoprosencephaly (ORPHA:93925, frequent); 1 more
- IGF1R: growth delay due to insulin-like growth factor I resistance (OMIM:270450)
- FANCE: Fanconi anemia (ORPHA:84, occasional)
- HACD1: Congenital fiber-type disproportion myopathy (ORPHA:2020, frequent)
- NR2F1 (nuclear receptor subfamily 2 group F member 1): Bosch-Boonstra-Schaaf optic atrophy syndrome (OMIM:615722, 1/6)
- SCO1 (synthesis of cytochrome C oxidase 1): mitochondrial complex IV deficiency, nuclear type 1 (OMIM:220110)
- EMILIN1: arterial tortuosity-bone fragility syndrome (OMIM:620908, 3/5)
- TUBB3: Cortical dysgenesis with pontocerebellar hypoplasia due to TUBB3 mutation (ORPHA:300570, occasional)
- RBSN: congenital myelofibrosis with anemia, neutropenia, developmental delay, and ocular abnormalities (OMIM:620939, 1/3)
- POLR1B: Treacher-Collins syndrome (ORPHA:861, occasional)
- BBS10: Bardet-Biedl syndrome (ORPHA:110, frequent)
- TSPEAR: tooth agenesis, selective, 10 (OMIM:620173, 1/4)
- G6PC3: autosomal recessive severe congenital neutropenia due to G6PC3 deficiency (OMIM:612541)
- NBN: Nijmegen breakage syndrome (OMIM:251260, 1/1)
- WDR4: Galloway-Mowat syndrome 6 (OMIM:618347)
- IFT27: Bardet-Biedl syndrome (ORPHA:110, frequent)
- SMAD3: Aneurysm-osteoarthritis syndrome (ORPHA:284984, frequent); aneurysm-osteoarthritis syndrome (OMIM:613795, 12/28)
- GEMIN4: neurodevelopmental disorder with microcephaly, cataracts, and renal abnormalities (OMIM:617913, 1/3)
- BBS9: Bardet-Biedl syndrome (ORPHA:110, frequent)
- B3GALT6: spondyloepimetaphyseal dysplasia with joint laxity, type 1, with or without fractures (OMIM:271640); B3GALT6-related spondylodysplastic Ehlers-Danlos syndrome (ORPHA:536467, frequent)
- PEX10: Zellweger syndrome (ORPHA:912, frequent)
- MYH2: myopathy, proximal, and ophthalmoplegia (OMIM:605637, 1/1)
- PEX19: Zellweger syndrome (ORPHA:912, frequent)
- RPS17: Diamond-Blackfan anemia (ORPHA:124, occasional)
- PEX6: Zellweger syndrome (ORPHA:912, frequent)
- SLF2: Atelis syndrome 1 (OMIM:620184, 1/7)
- BBS2: Bardet-Biedl syndrome (ORPHA:110, frequent)
- RAD21: Cornelia de Lange syndrome (ORPHA:199, very frequent)
- MT-TE: Mitochondrial myopathy with reversible cytochrome C oxidase deficiency (ORPHA:254864, occasional)
- HYMAI: Paternal uniparental disomy of chromosome 6 syndrome (ORPHA:96191, very frequent)
- EXOC7: neurodevelopmental disorder with seizures and brain atrophy (OMIM:619072, 1/8)
- RIT1: Noonan syndrome (ORPHA:648, very frequent)
- TRIP4: congenital muscular dystrophy-respiratory failure-skin abnormalities-joint hyperlaxity syndrome (OMIM:617066, 1/4); Congenital muscular dystrophy-respiratory failure-skin abnormalities-joint hyperlaxity syndrome (ORPHA:486815, frequent); spinal muscular atrophy with congenital bone fractures 1 (OMIM:616866, 3/4)
- BGN: Meester-Loeys syndrome (OMIM:300989, 2/5)
- MAU2: Cornelia de Lange syndrome 7 (OMIM:621570, 1/1); Cornelia de Lange syndrome (ORPHA:199, very frequent)
- CCDC22: Ritscher-Schinzel syndrome 2 (OMIM:300963)
- FLNA: Melnick-Needles syndrome (OMIM:309350, 1/1); frontometaphyseal dysplasia 1 (OMIM:305620)
- RNASEH1: Adult-onset chronic progressive external ophthalmoplegia with mitochondrial myopathy (ORPHA:329336, frequent)
- GRIP1: Fraser syndrome (ORPHA:2052, occasional)
- SMS: X-linked intellectual disability, Snyder type (ORPHA:3063, occasional)
- RET: multiple endocrine neoplasia type 2B (OMIM:162300)
- EP300: Rubinstein-Taybi syndrome due to EP300 haploinsufficiency (OMIM:613684, 6/8); Rubinstein-Taybi syndrome due to EP300 haploinsufficiency (ORPHA:353284, very frequent); Rubinstein-Taybi syndrome due to CREBBP mutations (OMIM:180849, 2/6)
- EFNB1: Craniofrontonasal dysplasia (ORPHA:1520, frequent)
- NSRP1: neurodevelopmental disorder with spasticity, seizures, and brain abnormalities (OMIM:620001, 2/6)
- FRMPD4: intellectual developmental disorder, X-linked 104 (OMIM:300983, 1/8)
- TCP1: intellectual developmental disorder with polymicrogyria and seizures (OMIM:621021, 1/1)
- SON: ZTTK syndrome (OMIM:617140)
- NUP88: fetal akinesia deformation sequence 4 (OMIM:618393, 3/3)
- HERC1: macrocephaly, dysmorphic facies, and psychomotor retardation (OMIM:617011, 2/2); Megalencephaly-severe kyphoscoliosis-overgrowth syndrome (ORPHA:457359, frequent)
- WARS2: WARS2-related combined oxidative phosphorylation defect (ORPHA:572798, occasional)
- DVL1: autosomal dominant Robinow syndrome 2 (OMIM:616331, 1/1); autosomal dominant Robinow syndrome 1 (OMIM:180700)
- LAMB2: Synaptic congenital myasthenic syndrome (ORPHA:98915, occasional)
- IL11RA: craniosynostosis and dental anomalies (OMIM:614188, 1/2)
- NEFL: Charcot-Marie-Tooth disease type 2E (OMIM:607684, occasional)
- APC (APC regulator of Wnt signaling pathway): 5q22 microdeletion syndrome (ORPHA:261584, frequent)
- FGFR3: Muenke syndrome (OMIM:602849, 64/133); camptodactyly-tall stature-scoliosis-hearing loss syndrome (OMIM:610474, 2/2)
- FGFR1: Lobar holoprosencephaly (ORPHA:93924, frequent); osteoglophonic dysplasia (OMIM:166250); Pfeiffer syndrome type 1 (ORPHA:93258, very frequent); 2 more
- SOS1: Noonan syndrome (ORPHA:648, very frequent)
- FUT8: congenital disorder of glycosylation with defective fucosylation 1 (OMIM:618005, 1/3)
- ATP6V1E1: autosomal recessive cutis laxa type 2C (OMIM:617402); Autosomal recessive cutis laxa type 2, classic type (ORPHA:357074, very frequent)
- IL6ST: hyper-IgE recurrent infection syndrome 4A, autosomal dominant (OMIM:619752, 3/11); immunodeficiency 94 with autoinflammation and dysmorphic facies (OMIM:619750, 1/1)
- TASP1: Suleiman-El-Hattab syndrome (OMIM:618950, 1/4)
- GMPPB: Congenital myasthenic syndrome with glycosylation defect (ORPHA:353327, frequent)
- EIF2AK3: Wolcott-Rallison syndrome (OMIM:226980)
- KICS2: autosomal recessive intellectual developmental disorder 83 (OMIM:621100, 1/6)
- ZSCAN10: otofacial neurodevelopmental syndrome (OMIM:620910, 1/7)
- NOTCH3: lateral meningocele syndrome (OMIM:130720, 4/5); Lateral meningocele syndrome (ORPHA:2789, occasional)
- BAP1: Kury-Isidor syndrome (OMIM:619762, 1/11)
- AP4B1: hereditary spastic paraplegia 47 (OMIM:614066, occasional); Severe intellectual disability and progressive spastic paraplegia (ORPHA:280763, occasional)
- CBL: Noonan syndrome (ORPHA:648, very frequent)
- KMT2A: Wiedemann-Steiner syndrome (ORPHA:319182, occasional); Wiedemann-Steiner syndrome (OMIM:605130, 2/5)
- MYL2: Congenital fiber-type disproportion myopathy (ORPHA:2020, frequent)
- FBN1: progeroid and marfanoid aspect-lipodystrophy syndrome (OMIM:616914, 1/1); Weill-Marchesani syndrome 2, dominant (OMIM:608328, 1/1); Marfan syndrome (OMIM:154700, 34/53); 1 more
- SNX14: autosomal recessive spinocerebellar ataxia 20 (OMIM:616354); Intellectual disability-coarse face-macrocephaly-cerebellar hypotrophy syndrome (ORPHA:397709, occasional)
- PGAP3: Hyperphosphatasia-intellectual disability syndrome (ORPHA:247262, occasional)
- SPEG: myopathy, centronuclear, 5 (OMIM:615959, 3/3); Autosomal recessive centronuclear myopathy (ORPHA:169186, frequent)
- KPTN: macrocephaly-developmental delay syndrome (OMIM:615637, 2/2); Macrocephaly-developmental delay syndrome (ORPHA:397612, occasional)
- COL13A1: congenital myasthenic syndrome 19 (OMIM:616720, 3/3); Synaptic congenital myasthenic syndrome (ORPHA:98915, occasional)
